# H3K4me3_astrocyte of the cerebellum_hg19_2

Organism: Homo sapiens
Source: Harmonizome dataset ENCODE Histone Modification Site Profiles
Set type: histone modification site profile
Association: gene-histone modification site profile associations by modification of histone near gene in cell line
Measurement: histone DNA-binding by ChIP-seq

Genes (2163):
ATRIP, BOC, ADAMTS10, BCAP31, CDK8, ABCD3, AASS, ART5, ANKRD27, ANKEF1, BRAF, BET1L, ARIH2OS, GON7, B4GALT2, CASD1, CDK17, CDC123, CCDC9B, CD8A, ADAMTS8, CCR10, ALKBH5, AP2B1, ALG3,
BCL10, KNL1, BATF3, CD34, ALDOA, CCDC6, ATOX1, BOLL, C1QBP, ATP13A2, ATR, ANKRD34B, ATP8B3, C1orf54, CBFB, ADPRH, CD2AP, YJU2, ADRM1, ALOX12, ANKRD45, ARMH3, AP3S1, BAIAP2L1, ABCC10,
ARID1A, BTG4, BRINP2, PEAK3, BCL2L2, ATP1A1, ADPRS, ARF1, BSN, ABLIM1, BRMS1, CBX4, B4GALNT2, CATSPERG, BUD13, BAG5, CCM2, ARHGEF39, ARL5B, CD40, ASCC3, BROX, BCL11B, BICC1, CD14,
CD99L2, ACSF2, CALM1, ATIC, CADM2, ADSS2, AGAP1, ARAF, CBLN2, NDUFAF8, JHY, CENPE, CDK7, AIFM3, AP3M1, ARPC4-TTLL3, CDC34, CALCRL, B3GLCT, ACSS3, AHSA1, ANKDD1A, ARFIP1, ACTA2, CCND3,
ABCB10, CAB39, RAB5IF, ATE1, ARHGAP12, CDPF1, CBR1, BLCAP, AXDND1, ZNG1A, ANKHD1, BHLHE22, ARHGAP11B, ARMC5, ARHGAP10, CCDC74A, ADRB1, CADM3, CDADC1, CELF6, ABCB7, CENPK, ARL15, ANO1, ACTR5,
SNHG32, CDH5, ABLIM3, AJM1, ANKRA2, C12orf56, CDH6, CDON, INTS13, BEND3, ADAM22, AMER1, ANXA4, ADHFE1, AASDH, CDH9, ATXN7L1, CALB2, AASDHPPT, CEP350, APLP1, AHCY, ATF1, KCNJ5-AS1, ASB7,
C1orf94, AIG1, CALCOCO2, GPRASP3, APEH, CCDC61, BDNF, IHO1, CFAP77, CCNT2, ALDH1L2, CAMKK1, ADM, CDKN3, AK2, ABHD8, ARL16, BRCA1, AMFR, BCAR1, ANKRD13B, ACTN4, CCT3, ACE, CEP15,
BTBD6, ARHGAP26, CDCP1, CD44, AREL1, CDAN1, CCDC83, CARS2, CBX3, C1orf21, ACO1, BCAN, C19orf47, CCDC88C, BACC1, BNIP3L, BUB3, ODR4, CDK5RAP2, BMP8B, AIMP2, BCKDK, C11orf71, B9D1, CEMP1,
BTBD1, STMP1, CCDC167, CDKN1B, NOCT, CIMIP6, ANKMY1, CCNK, ARL1, BMP4, ARHGAP24, CFAP206, BOD1, ACTR3B, ATF7IP, C19orf48P, GET3, ATP5IF1, C8orf44, C5orf15, BANF1, ABCA8, ANKRD34A, ACOT7, ABCD2,
ANKLE1, DNAAF19, DIPK2A, CENPA, ANKRD30BL, NKAPD1, C12orf42, C17orf107, B2M, CENPH, CSTPP1, ADRA1B, ADORA2B, ACOT8, ATP5ME, AHI1, ARHGAP20, ABHD1, CAT, RIMOC1, C1orf216, CA11, COA8, CFAP90, ACOX1,
AANAT, CACTIN-AS1, ACOT9, CCNG2, CACNB2, CCDC74B, BDKRB2, ADAMTS19, C2orf15, ATRNL1, ATP1B1, ARIH2, BRAT1, ATN1, ARHGEF17, ADCY1, APOC1, ATP2A1, BSG, ABCG4, ATP5PD, ATP6V1C1, ADCY3, AQR, AQP3,
CASC15, AGBL5, CFAP299, BCO2, CBLB, ARG2, ANO2, AMDHD2, BMS1, ACVR2B, ATP6V1C2, CC2D2A, CACNA1S, CDH11, ATP6V0B, CAD, SELENOH, CCDC14, CASS4, CDNF, CALCOCO1, CCDC85C, COQ8A, ALG12, ARPC5L,
ALG5, CALM3, APRT, CCDC85A, BHLHA15, CCNJL, RTRAF, BRK1, WDCP, CD200, AMMECR1L, CCDC171, ADAMTSL4, ADCK1, ARHGEF18, MICOS13, ASPM, AQP5, CDCA5, BOD1L1, C3orf38, BTN2A3P, CASP6, APEX1, CEP57L1,
AVPR1A, BTF3, CADM4, CDC14B, ABI1, MRNIP, AP2M1, ACTR8, BAG4, TEDC1, BIK, BAZ2A, C17orf100, CCDC169, ARHGEF11, ALG10B, ADGB, AGO1, CAMK2D, B3GALNT2, ATP6V1G1, AGRN, APTX, ATP1A2, AFF4,
CDK2, BTD, BGN, C16orf95, AVEN, CACNA1D, CCDC185, ADRA2B, CCDC3, ASB16-AS1, AFF1, ASXL1, CABYR, C1QTNF2, CCDC152, ATP5MC1, BCAT1, BLM, ANTXR1, AMIGO3, ADAMTSL1, CFAP210, ARHGEF40, ABHD15, APLN,
AZIN2, ANKRD33B, CCDC18, ATP6V1H, ALDH16A1, ARIH1, ANAPC2, AEBP1, AHDC1, ABHD4, CCNL1, C17orf58, AVP, ADGRG2, CCDC15, ANP32E, ANKRD52, BCKDHB, ACTC1, ASB1, ASAP2, CDKN2C, ABAT, RBIS, BMAL1,
AAK1, ACADS, CZIB, BSN-DT, ATAD2B, CDK2AP1, CCDC34, BABAM2, ABCA5, BYSL, CCDC140, ATG13, ADCK2, ABLIM2, C14orf39, C16orf86, AIFM1, BRD3, ABCE1, ACKR3, ATXN1, ARID1B, BCL2L2-PABPN1, AKT1S1, CBX1,
CENPM, ATAD3B, CEP120, CDKN2B-AS1, ATF7IP2, BEAN1, CASZ1, CAPZB, AK3, ADSS1, CCDC175, ANO8, AGAP11, ARHGAP31, CDKL5, ARHGEF16, CCT5, AMT, SPRING1, ATG5, ATP6AP2, CELSR3, BTN3A2, BBS1, ARHGAP17,
CFAP418, ARCN1, ATP6V1A, LINC03042, CACNB3, C1GALT1C1, ABCC1, ABCF2, CADM1, AAGAB, C9orf40, CENPS-CORT, ARRDC1-AS1, CENPS, CACTIN, CALU, AGT, CCT6A2P, RNF32-DT, FIRRM, ARID4B, BAHD1, ALDH1B1, ABHD10, KICS2,
CDC42BPG, ADARB1, APOA1, ATG4C, ARHGEF26-AS1, ACAP2, ADAM33, ASTN2, CDCA2, BNIP1, APBA3, BHLHE41, AGBL2, ALDH7A1, MISO1, BCR, C2CD2, ATF7, C16orf46, C9orf50, ANKHD1-EIF4EBP3, AGPS, BIN1, ADGRD2, CCDC25,
AK4, CDK10, APOE, FAAP24, AZI2, BAHCC1, CELSR1, BEX4, ADRA2C, AK5, ATF6, BCAS4, ATG7, NAXE, CPAP, COXFA4L3, CD72, BRCC3, ANXA6, AGBL3, S1PR3, CEP135, ARHGAP19, HPF1, AIFM2,
HDHD5-AS1, CACNB1, ACER3, ADD2, ADM5, LINC02872, ATP5F1B, CASP7, BRF2, ATAD1, CCDC150, ADAT3, CACNB4, CCDC112, ARHGAP23, CENPL, ANK3, CENPC, CACNA2D3, CDH13, ARMC9, ATP6V1E1, ADAM15, C1orf115, CEBPA,
BCL3, ARHGAP19-SLIT1, DEUP1, ANKRD42, C6orf89, ARID3C, ARL4A, BRSK2, C11orf24, ARL8B, BBS9, AREG, ASB8, C12orf43, CCNT1, CDK9, C2orf42, CCDC90B, CCDC159, CIMIP5, ACTR6, BBS5, BCAT2, ANGPTL2, CAB39L,
CASP3, ALKBH1, AUH, ACAA2, CDC6, ANO5, ACADSB, QNG1, ALK, AP5S1, CCS, B3GNT4, ARHGEF3, CAMSAP2, CDC37L1, CAPS2, CCZ1B, CENPW, CDH12, CCDC122, AHCYL2, CENPP, ANGPTL4, ADAMTS1, ARMH1,
CFAP263, ANKRD11, C6orf141, APBB2, ABRACL, ACCS, ARMC8, ANKRD36B, CAMSAP1, DNAI7, CD47, ARL2-SNX15, BANK1, FBXW10B, ALG13, AURKB, CDKN2A, ARHGAP21, CAMLG, CCDC144BP, C4orf46, ACAP3, B3GALT4, BARD1, BLMH,
SMIM29, BORCS7, ATP5F1A, AKR1A1, CELF2, DMAC2L, BOK, AGGF1, AUNIP, ABHD17B, ALG6, AK9, ARRB1, ACP3, ATP9B, ABI2, MACIR, VPS50, PALM2AKAP2, ACOT1, CCDC22, ACD, ACSL6, CEP57, C11orf58,
CAMKK2, B4GALT1, SLF1, ANKZF1, CCDC69, BUB1B, DOCK8-AS1, ARL6IP4, CCDC62, TRAPPC14, BORCS7-ASMT, ADAM23, BAD, CEP104, CASK, CEBPG, CEP162, CCDC137, BFSP1, CBLN1, ACOT12, AP3S2, BSCL2, CEP164, ARL6,
AXIN1, ACTR10, TRIR, ATP5MC2, BLOC1S3, CCDC184, CFAP100, ARHGAP33, CENATAC, DEPP1, TMEM267, ABT1, CCDC180, CCNO, AKAP5, ARV1, CD320, BEND5, AP2S1, AQP11, ZNF22-AS1, BAZ2B, C19orf44, ABCA2, AK8,
ABHD17C, CDH15, ANAPC1, CCDC169-SOHLH2, CCDC136, ANG, BMI1, BANP, BCL2L12, CA3, ASCC1, CDKL4, ACIN1, APH1B, AS3MT, ATRX, CAV2, AEN, ALS2, ANAPC15, AFG3L2, BRINP3, BEX5, CCDC32, CC2D2B,
ACADM, CDKN2B, BCL9, ANKLE2, CDHR1, CPLANE1, AHR, APMAP, AP4S1, CACNA1B, AKT1, ARL8A, CFAP119, AP3B1, ADGRB2, BHMT, BCL2L1, FAM241B, ARHGAP42, CDIN1, ABCC6, ADGRA3, ARTN, KYAT3, ARHGAP40,
C1QTNF1, CARD10, TEDC2, C15orf61, ARHGAP44, ACSL3, CARINH, AFAP1L2, ARAP2, BRIX1, CDC42EP3, CCDC47, C3orf52, CDC37, APP, AFAP1, CDKAL1, ATG4D, APBB3, ACVRL1, ADCK5, C21orf58, CAPG, CDCA7L, YWHAH-AS1,
ARMC10, CDC27, BLOC1S4, BTBD7, ABCF3, B4GALT6, ARMH4, APOBEC3G, ACBD6, ANAPC10, ATP6V0CP3, C1orf122, ARAP3, CDCA3, CAPN1, ALDH18A1, BMPR1A, AIRIM, CBX3P2, ANKS1B, ATG3, CIMIP2C, ABHD12, CEMIP, AHNAK,
CCDC157, BPTF, CBARP, CA7, CA9, CASKIN1, ARPP19, C12orf75, ACTRT3, ALCAM, CASP8AP2, CCDC110, AKIRIN1, ADAMTS17, CEP131, ACTN3, ARHGAP4, CDK1, ARPC1B, ADD3, CD81, C6orf120, POPDC1, CDC42SE2, APPBP2,
ADI1, ANKH, AGPAT3, BAALC, NCBP3, ZNG1B, BIRC5, BZW2, CCNG1, GPAT4, ARL5A, CARHSP1, AGK, CBY1, C12orf57, C2CD4A, CDS1, APC, ATG14, ATM, CEBPD, CAND2, C1S, ARL4C, BPNT1,
CAP1, C1D, CD276, BRCA2, BCOR, CDC23, DORIP1, ALG10, CDKN2D, ACVR2A, ATG101, ASCC2, KYAT1, ADCY9, B3GAT1, ADAT1, CCDC85B, ABCB8, CCAR2, ILRUN, CAPRIN1, CDH8, CDK19, BFAR, CAMK4,
MYG1, ANKRD44, ARHGAP6, CARM1, ACLY, ATP6V0E2, ALDH3A2, CD58, CARD6, APOBEC3B, ADAMTS9, AKIRIN2, CEP72, ADAM32, ADAMTS20, CD9, CD24, ASS1, CCDC170, ODAD2, CALR, ACP2, CCT2, B3GAT2, BEGAIN,
BTBD9, CDH2, APLF, ASTN1, BRD7, ADRB2, BEX2, AKR1B15, CAPZA1, AOPEP, ANKRD26P3, PGCKA1, CARS1, ACTR3, CAPN2, ARL6IP5, ARMC3, BTAF1, AIP, FMC1, CFAP68, ADD1, CENPF, AGL, ATP5PF,
ANKRD39, ABHD13, LINC02875, ARHGAP18, HOATZ, CD274, TLE5, ARFGEF1, CCNDBP1, METTL26, AFTPH, AARSD1, TOP6BL, CDK2AP2, CDK6, C19orf53, ABCC3, CDC45, BID, AAMDC, ATAD5, ARHGAP5-AS1, INAVA, CDT1, CDH18,
CAV1, ACTG1, CCDC9, CABP7, CFAP276, APBB1IP, CFAP298, CCDC77, AKT2, BET1, ANKRD36BP2, C2CD4C, ALKBH3, ACAD11, ARHGAP29, ADORA2A-AS1, ATP1A3, CANX, ARID5A, AHSA2P, CD2BP2, ANTXR2, C14orf119, AGPAT1, ATP1A1-AS1,
AP1S3, CCBE1, BNIP2, ASB6, ATG4B, C7orf25, CDC5L, CANT1, BCKDHA, ALMS1, CENPN, AMN, CCPG1, MIR1915HG, CAAP1, ANGPTL1, ASB3, ARFGAP3, BCL7C, CD82, CCDC121, C2CD2L, CC2D1B, AP3B2, AKR7A2,
CDR2L, ARMCX5-GPRASP2, CCNC, ADK, PAXX, ANXA11, AGTR1, C1orf56, ANKIB1, C11orf87, ABHD14B, CEP41, AKAP8, CCT6A3P, CCT6B, TRMO, ASH1L, ATP10A, BMPR1B, BDH2, GATD3, ASTE1, PRXL2C, ACOXL, ACAD8,
BORA, C6orf118, C1QTNF4, CA2, C1orf35, ADAM19, ARHGAP5, C15orf40, ZNG1E, ARRDC3, BEST4, C2CD5, CALB1, BTF3L4, CCDC8, CASP9, BTC, ARMC6, ARF3, ZNG1C, ADAM11, AMIGO1, ARHGAP22, BLOC1S6, TMEM121B,
ATP6V0A2, CABLES2, TIMM29, VPS35L, ANAPC16, ADAM9, ARSI, AOX1, B4GALT7, ARPC1A, AKAP9, INSYN1, BRIP1, PCOTH, CCNB1IP1, ADAM12, ATF6B, ATP6AP1, ARMCX3, CCDC59, CDH10, ARID3A, CACNA2D1, AMOTL1, AHCTF1,
C8orf58, AP4E1, CCDC71, BTBD3, ANKRD35, C4orf36, BABAM1, BCAP29, CCNB2, ATL3, CDK13, ATP5MC3, AMPH, ATP7B, MIX23, ABHD18, C2orf76, CDC42EP5, CDKL1, BLVRA, APAF1, BRI3, CCDC28A, ACY1, ARSL,
CDK5RAP3, BZW1, ABHD5, CCNA1, ACP1, CCZ1, CCDC80, CD59, ADCY8, CAPN7, ADAMTS7, C11orf65, C12orf60, AP1B1, ARNT, CDCA8, ACTMAP, ANOS1, ALS2CL, ACTR1A, ADAMTS9-AS2, ACSM3, ATP12A, ARL2BP, CACFD1,
ACVR1, ABCD4, ANXA2, CD1D, CEP63, RMP64, AMD1, AUP1, AGFG1, NICOL1, ABCD1, ASPSCR1, ATPAF1, CADPS2, CD151, AXIN2, CDH23, DEMA1, BCAM, C9orf163, BMF, CFAP97D1, ANKRD12, ADGRF3, CACNA1C,
MTNAP1, CDH7, BARHL2, LINC02908, AP1AR, ABCC4, ANXA3, ASB5, C9orf78, ATRAID, ERG28, CAP2, BMP3, C19orf12, ADCY6, CFAP20DC, ARAP1, ABCC5, MTRES1, ABHD14A-ACY1, ARHGEF7, ARK2N, CFAP65, SNHG28, ATP7A,
RUSF1, BCAS3, C5orf63, ASF1A, ASRGL1, ANKS6, BCO1, C22orf23, AMOT, ATG2A, B3GNT8, ASAP1, ARF4, ADGRG6, DMAC2, ATOH1, CALY, CAMK1, CDKN2AIP, BARX2, ATOH8, AP4B1, ANKRD20A2P, FAM241A, BCL9L,
ARRDC1, AIDA, CCDC97, ACAA1, AARS1, AHCYL1, AHSP, CCDC57, CD70, ATXN3, ARMC1, BIRC3, BCAR3, ATP5MF-PTCD1, ARL10, CDC42, TMEM268, ARPIN-AP3S2, SPACA9, ATP5PO, ADIRF, BMPR2, ARHGEF10, BACE1, ANKRD49,
BMP2K, ATP5MJ, ARHGAP11A, AGPAT2, ABTB3, CD302, CDC42BPB, BECN1, BRMS1L, ARFGAP1, C5orf34, CASKIN2, CCND2, ANO6, ANKRD29, CCNJ, CEP170, CCDC144CP, BTBD2, ABCA1, ATP5F1D, ACBD7, C11orf68, DRC2, CD248,
ARL4D, AGA, CCNYL1, ATXN7L2, FSAF1, ATXN2L, BBX, BAZ1B, ASGR1, C2CD4B, ACO2, AJUBA, ACRBP, CA13, AGFG2, CDC26, BLZF1, ACVR1C, CATSPERD, APEX2, ABI3BP, ARPC2, ADGRV1, ALG8, ATG12,
BLOC1S1-RDH5, AARS2, C1orf198, ARHGEF9, ANLN, ABL1, AMOTL2, ALX1, ANKRD63, CDR2, BMS1P1, ATF2, ABHD3, BBS10, CCDC117, ARL3, ANKRD17, CABCOCO1, B3GALNT1, ADAP1, BDNF-AS, SVBP, ANKRD40, C1orf159, SPMIP4,
CCDC107, ATP5MG, CBS, BPHL, AP1G2, CD83, BOLA3-DT, BTBD19, ABTB1, CCDC88A, ARL9, FAAP100, CCNB1, BAZ1A, AMN1, B3GNT2, ANGPT2, ANKRD13C, CCDC51, ANAPC7, AFF2, ATF4, ARRDC4, C9orf72, CALCA,
CD46, ALDH1L1, CCDC181, AURKAIP1, CABP1, AKAP7, APPL1, ATP2B2, ADAM17, BMP8A, BCHE, BCLAF1, CDH4, CEP290, BBLN, BRWD3, CALM2, ACTN1, ABHD2, CDC40, ATP6V1B2, CDK5R1, CCDC82, ALDH5A1, ABCC6P2,
ACTR3C, AMZ2, ACBD4, ASXL2, WASHC3, CARNMT1, ATXN7L3B, CAMKMT, BMS1P4, TSLIG2, SAMTOR, AP3M2, ANXA7, CDC25C, ANKRD31, ATAD2, CCNH, ADAMTS12, A4GALT, ATP6V1F, ARC, C1QL3, ACOX3, CENPB, AEBP2,
AP1G1, ARSK, ATP6V0C, ATP1B2, CDCA7, BIN3, ANKRD24, ADRA2A, CD164, ANAPC11, ARNT2, CALD1, ANKRD10, ATF3, C1RL-AS1, CDHR2, CASC3, ABCA7, ANXA1, BAIAP2, CENPO, C10orf67, POLR1G, C22orf39, C2orf69,
CELSR2, RMC1, AMIGO2, EPCIP-AS1, CCDC28B, ABL2, ARID2, ADAMTS6, CD109, CABLES1, APCDD1L, ARID5B, BTN2A2, C1orf53, ANKRD6, ARMCX2, ARMCX1, B4GALNT4, CDK5, CAMK2N2, AADAT, COQ8B, ATP8B2, CALHM2, AMPD3,
ANKRD26, CCDC42, BOK-AS1, CCNF, ARHGEF1, CENPU, ACBD3, ASIC1, ANAPC4, ALOXE3, SPINDOC, CCDC78, C1orf52, VMA22, B3GNT9, BIVM, APOOL, C5orf22, ARHGEF26, BRAP, AKAP11, ASNS, AP5M1, ATXN7, C3orf70,
APOM, BBS12, C1R, CYREN, CCDC38, CDK11A, CBFA2T2, ACSS2, MAPDA, ANXA5, HIKESHI, C21orf91, ATP8A1, ATPAF2, ADPRM, ADNP, ARID4A, C3orf62, ACHE, FAM120A2P, CCDC102A, ANKRD18A, CDC20, BLOC1S1, B3GNT5,
ANKMY2, ATP8A2, ADAMTS2, CA12, ATXN8OS, QTGAL, ABHD14A, CFAP184, CCNI2, B4GALT5, ZFTA, CDRT15P3, ADAMTS3, CCT7, CCNL2, AKR1B1, CRYBG1, CEP152, ARSJ, REX1BD, ACTL10, BRI3BP, ATF5, CAND1, C21orf91-OT1,
ANO3, BST1, BORCS6, CAPZA2, AIMP1, CAMKV, CAST, ANKRD30B, C6orf132, APOO, ARHGEF28, CCDC86, BNC1, CDK5R2, SGF29, BEND4, CCP110, AATF, BTN3A1, AURKA, ATAD3A, ADARB2, PIERCE1, ADM2, CEP126,
BCL2L10, CDCA4, STUM, ARRB2, LINC02693, C1QL4, ATP6V1D, ADCY2, DNAAF9, CCDC39, ASAH2B, C6orf52, C5orf24, ALG2, CAHM, CDC16, BBOF1, ARVCF, ACYP2, PHAF1, AKAP10, ANGEL2, APBA1, ATMIN, ADIPOR2,
BRD9, BCL2L13, CDK5RAP1, AACS, C10orf88, CDC14A, CCDC146, POPDC1-AS1, BAK1, BACE2, IRX2-DT, CCDC174, ALDH4A1, ALAD, CA8, C1orf174, CCDC127, AGO3, ASAP3, ARF5, ACSL4, AIF1L, C9orf85, BCDIN3D, VSIR,
C19orf25, BLOC1S5, B3GNT7, C10orf95, RIOX1, C2CD3, ATP2A2, CAMTA1, ANKRD53, ODAD1, BCS1L, CACYBP, BDP1, ADAT2, AP1M1, CEP68, ASXL3, C18ORF21, ANKRD13A, CCNE1, CHCT1, CA5B, ADAMTS14, CD38, ATXN2,
RPP38-DT, C8orf34, C8orf48, NOPCHAP1, ARSA, ANKRD9, CARF, APOL6, BTRC, ANKS1A, ALDH1A3, ALDH2, CCDC43, ALDOC, CCDC87, BTBD8, ANKAR, CCDC186, ACAT1, CAGE1, BCAS2, C11orf96, CAPNS1, AGO2, CADPS,
ABHD6, APBB1, CACNA1A, BLVRB, CCSAP, C1QL1, BASP1, GRK3, B4GALNT3, ATP5F1C, FIMP1, C8orf82, CCDC102B, ARHGEF37, SHLD1, CACHD1, CDC42EP2, LINC02913, BRPF3, BICD1, ADAP2, PGGHG, TWNK, ACSF3, BAMBI,
B4GALNT1, CAMK2G, APH1A, ATRN, AQP4-AS1, CEP19, ANKRD54, ADGRL2, C20orf144, ARGLU1, BAX, HAPSTR1, C8orf44-SGK3, AGPAT4, CAMK2N1, CCDC178, BOLA1, ALDH6A1, ABCA17P, CCT6A, GPAT3, C17orf75, CENPT, VXN, CDKL2,
ADSL, AMZ2P1, ALPK1, CD63, CEBPZ, CACNG6, BKGD, ARMC7, CDH3, BACH2, CEP250, ATG2B, CEP44, ARMC2, CDC42EP4, ADAMTS16, CACNA2D2, CDS2, ADPGK, AVPI1, APCDD1, AP2A1, CDC42BPA, CCDC7, CDC73,
CCDC92, CDK11B, AK7, AUTS2, ALG11, ASF1B, ARPC3, PEX39, ALKBH4, ABCB4, LIAT1, ARHGAP1, ATG16L2, CASP2, ACSS1, ANGPT1, ARSD, CC2D1A, BRWD1, ANGPTL5, ARPC5, CCT8, ABCB6, CEP170B, ACAD9,
ANK2, CIROZ, ANP32A, ANKRD37, EPOP, B4GALT4, ACER2, ECRG4, ADCY5, ANO4, CBR3, ALKBH7, APPL2, ATXN7L3, AP3D1, ANAPC13, CARD19, CDC42EP1, C1orf74, BUD31, ANPEP, C1orf220, C19orf73, B3GALT5-AS1, ATP8B1,
BCCIP, BBS2, C14orf132, MOSMO, ACTN2, ARL13B, ARMCX6, ATG9A, CBX5, CDKN2A-AS1, TMEM250, ASPHD1, ALDH3B1, C3orf36, ATL2, ACBD5, CCNE2, AXL, CCAR1, ADO, CCDC106, CLBA1, APOLD1, APOBEC3F, BEX1,
ACAD10, ADAMTSL3, BHLHA9, BMP2, AKTIP, BBS4, CFAP95, AKAP13, ABCA3, BRME1, CCSER2, CD55, XTBD1, CAMK1D, ACADVL, CCDC160, CASP4, CCNI, BTN1A1, ATP2B4, MTRFR, TMEM132E-DT, ATG16L1, PRMT2IP, AMPD2,
ADGRL4, GOLM2, ADAR, AKAP1, CEP55, CEP112, CELF4, LINC01621, ARL6IP1, ABTB2, ATP6V0D1, ARL14EP, ABHD11, BAG1, ANKRD46, BSDC1, CAPN10, ARL5C, CDC25A, CATSPERE, ACP6, CBX8, ANKRD18DP, BTG1, ARHGEF2,
BCL6, BTBD10, CBLL1, CCDC148, BAALC-AS2, CBL, ANO10, CDK20, AMACR, C1QTNF6, CDIPT, CCDC71L, ALAS1, INTS15, CFAP161, CAPN15, ASPH, AP5Z1, ARFGEF2, LY6S-AS1, ARPC4, C3orf18, CCND1, ATP1B3, CDIP1,
ABCB9, ODAD3, ADGRB3, CDKN1C, BIRC2, CD160, ADCYAP1, CACNA1G, AAR2, CACNG4, ANKRD13D, ALG1, ANXA2R, AFMID, CA5BP1, BMERB1, CCDC12, C9orf43, C18orf54, ACAN, BICDL1, CDYL2, AGTPBP1, RTL10, BOP1,
HROB, BRWD1-AS1, BBC3, CENPQ, C3orf80, CEP76, HDIP1, AGO4, AKAP12, ATOH7, ABHD17A, CEND1, CELF1, AAAS, CBX6, CCT4, AGPAT5, ATP13A1, CEBPB, ADA, CCDC89, ARHGEF12, ATP5F1E, BMP6, ACOT13,
CEP192, ATL1, ANKS3, ANKRD18B, ACVR1B, C11ORF48, CCDC134, ATP11A, ARFIP2, GRK2, ARHGDIA, ATP2A3, C2orf68, ADORA1, BTG3, BIRC6, AFG3L1P, ASL, CHLSN, TCIM, PKD1L1-AS1, ANGEL1, BLOC1S2, CCDC24, CABIN1,
AP1S2, MEIOC, B3GALT6, AP2A2, ACTR2, ANK1, CCDC81, AFAP1L1, DGLUCY, CCDC13, C1orf50, C8G, ARFGEF3, MAIP1, ARFRP1, CENPV, ACACA, ADGRA2, CCDC142, FNDC11, FERRY3, CBR4, CDC20B, B3GNT1, CEP70,
CDC25B, ADGRL1, BAG3, ARMCX5, ABCG2, ASH2L, CAPRIN2, C11orf91, CBLN3, ARHGDIG, ALKBH6, C1RL, ARID3B, RLIG1, ASNSD1, AVL9, ADISSP, CBX2, CCDC40, ALG9, ANKRD20A5P, BARHL1, AR, CCSER1, CAMTA2,
AKR7A3, AK1, BCL11A, ADCY4, BANF2, ATP6V0A1, APIP, B3GAT3, AP4M1, ACSL1, ARL6IP6, ANP32B, API5, APOL2, ANAPC5, BAP1, CACNG8, ASPHD2, BRD1, C4orf33, AKR1E2, AARD, BRSK1, ALDH9A1, CCDC126,
BCL7B, AMER2, BMP1, ATP6V1G2, ARFGAP2, AGMAT, CCDC124, APOBEC3C, AMDHD1, C7orf57, BCL2, CFAP410, CCDC68, BEND6, ALKBH8, IFTAP, BMPER, ADAMTSL5, CASC2, DNAAF8, AKAP8L, CENPBD1P, ALKBH2, ANKRD28, SLIRP-OT1,
AGBL4, ACTL6A, CALCB, ALG14, AGTRAP, B3GALT2, AP1S1, C10orf53, BICD2, CDK16, ATG10, PAK6-AS1, SPOUT1, DCPH1, MCUB, BOLA3, CCNA2, ATP5PB, CCDC93, C2CD4D, ADAM10, BCL7A, ATP10D, CDKL3, B9D2,
ACYP1, EMSY, BBS7, ACOT4, B4GALT3, BHLHE40, ATG4A, CAPN5, CDC42SE1, BRPF1, ATP9A, BTN2A1, ARSB, BBIP1, ANKRD36, ADAMTS15, BPGM, BCL2L11, ACOT2, ARF6, ARPIN, CATSPER2P1, ANKRD16, BTN3A3, CDO1,
ADGRE5, LRMDA, ADIPOR1, C8orf33, BNC2, SHFL, CDC7, BNIP3, APLP2, ARL2, ANKRD50, AAMP, BTG2, FAM174C, TMEM266, LINC02897, BRD8, CDK12, CDK18, ARHGEF10L, CARD8, CLMB, BRINP1, BMAL2, ATP5MF,
LTAP1, ASB13, BLOC1S5-TXNDC5, AVPR1B, ADAMTS18, CFAP300, ADNP2, YJU2B, CBX7, ACADL, CDV3, ADRA1D, CAMK2B, CDH24, C8orf76, C5orf52, BAG2, ATXN10, C18orf32, ANKFY1, AKIP1, BRF1, ADAMTS5, ATP6V0E1, AZIN1,
C14orf93, ARMCX4, CDK4, CCDC138, ATP11B, AGAP3, ARHGEF25, ALDH1A2, CEP295, UQCC6, ACTB, BHMT2, ATXN1L, C1GALT1, CACUL1, ASCL1, CENPI, C20orf96, CCDC50, NAXD, CCDC63, ALPL, ASAH1, BUB1, ALYREF,
CCDC66, ACTR1B, CYBC1, CALR3, CCDC163, ACAT2, AHNAK2, ADH5, CCL2, ANKRD20A3P, C6orf62, ARRDC2, ABCA11P
